# Streptokinase Action Pathway

Organism: Mus musculus
Source: PathWhiz, Enrichment Map gene sets
Note: members projected from human orthologs

Genes (20):
F7, Fga, Plg, F11, F12, F13b, F3, Vkorc1, F8, Fgg, Klkb1, Col1a1, Plat, F9, F13a1, F5, F10, F2, Fgb, Ggcx

Identifier: PW000304
